Organism: Homo sapiens
Source: Harmonizome dataset HMDB Metabolites of Enzymes
Set type: metabolite
Association: protein-metabolite associations by manual literature curation
Measurement: association by literature curation

Genes (34):
CD36, APOA4, LIPE, CPT2, CEL, MTTP, LIPA, APOA1, LIPF, DGAT1, APOE, CPT1A, PNLIP, MGLL, LIPG, CES1, CPT1B, MOGAT2, PLB1, PNPLA3, LPL, SLC27A1, LIPC, APOC3, APOB,
DGAT2, P4HB, MOGAT1, PNPLA4, CETP, MOGAT3, PNLIPRP1, APOA5, PNLIPRP2

Gene set: TG(20:4(5Z,8Z,11Z,14Z)/14:1(9Z)/20:5(5Z,8Z,11Z,14Z,17Z))
Link: http://www.hmdb.ca/metabolites/HMDB54096
